Organism: Homo sapiens
Source: MSigDB 2026.2.Hs, GO cellular component

Members (5):
- EEF1A1 (eukaryotic translation elongation factor 1 alpha 1)
- EEF1D (eukaryotic translation elongation factor 1 delta)
- EEF1A2 (eukaryotic translation elongation factor 1 alpha 2)
- EEF1G (eukaryotic translation elongation factor 1 gamma)
- EEF1B2 (eukaryotic translation elongation factor 1 beta 2)

Gene set: GOCC_EUKARYOTIC_TRANSLATION_ELONGATION_FACTOR_1_COMPLEX
eukaryotic translation elongation factor 1 complex
Exact source: GO:0005853
